Organism: Mus musculus
Source: Mouse Genome Informatics, Mammalian Phenotype annotations of single-gene genotypes

Genes whose perturbation gives this phenotype (70):
- 1700016L21Rik (RIKEN cDNA 1700016L21 gene): 1700016L21Rik<Tg(Itgax-HBEGF/EGFP)57Lan>/0 PMID:15644449
- Arhgef5 (Rho guanine nucleotide exchange factor 5): Arhgef5<tm1.1Dwu>/Arhgef5<tm1.1Dwu> PMID:19713215
- B2m (beta-2 microglobulin): B2m<tm1Jae>/B2m<tm1Jae> PMID:9164958
- Batf (basic leucine zipper transcription factor, ATF-like): Batf<tm1.1Ejt>/Batf<tm1.1Ejt> PMID:20421391
- C3ar1 (complement component 3a receptor 1): C3ar1<tm1Raw>/C3ar1<tm1Raw> PMID:12421977
- Cadm1 (cell adhesion molecule 1): Cadm1<Gt(Ayu21-W34)Imeg>/Cadm1<Gt(Ayu21-W34)Imeg> PMID:22084409
- Ccl2 (C-C motif chemokine ligand 2): Ccl2<tm1Rol>/Ccl2<tm1Rol> PMID:9463410
- Ccr4 (C-C motif chemokine receptor 4): Ccr4<tm1Pwr>/Ccr4<tm1Pwr> PMID:12154006
- Ccr6 (C-C motif chemokine receptor 6): Ccr6<tm1(EGFP)Irw>/Ccr6<tm1(EGFP)Irw> PMID:18258848
- Ccrl2 (C-C motif chemokine receptor-like 2): Ccrl2<tm1Ssoz>/Ccrl2<tm1Ssoz> PMID:20606167
- Cd1 (CD1 antigen complex): Cd1<tm1Gru>/Cd1<tm1Gru> PMID:9020080
- Cd1d1 (CD1d1 antigen): Cd1d1<tm1Luc>/Cd1d1<tm1Luc> PMID:9133426; Cd1d1<tm1Luc>/Cd1d1<tm1Luc> PMID:12902521
- Cd28 (CD28 antigen): Cd28<tm1Mak>/Cd28<tm1Mak> PMID:8808683
- Chi3l1 (chitinase 3 like 1): Chi3l1<tm1Eli>/Chi3l1<tm1Eli> PMID:19414556
- Clnk (cytokine-dependent hematopoietic cell linker): Clnk<tm1Rygo>/Clnk<tm1Rygo> PMID:16439675
- Col10a1 (collagen, type X, alpha 1): Col10a1<tm1Ksec>/Col10a1<tm1Ksec> PMID:22692895
- Cxcl16 (C-X-C motif chemokine ligand 16): Cxcl16<tm1Syon>/Cxcl16<tm1Syon> PMID:18056360
- Ebi3 (Epstein-Barr virus induced gene 3): Ebi3<tm1Rsb>/Ebi3<tm1Rsb> PMID:12482940
- Fpr2 (formyl peptide receptor 2): Fpr2<tm1.2Jimw>/Fpr2<tm1.2Jimw> PMID:20200280
- Gadd45b (growth arrest and DNA-damage-inducible 45 beta): Gadd45b<tm1Flv>/Gadd45b<tm1Flv> PMID:14691480
- Gimap5 (GTPase, IMAP family member 5): Gimap5<m1Btlr>/Gimap5<m1Btlr> PMID:20190135
- Icos (inducible T cell co-stimulator): Icos<tm1Dgry>/Icos<tm1Dgry> PMID:17549732; Icos<tm1.1Wks>/Icos<tm1.1Wks> PMID:19915142
- Icosl (icos ligand): Icosl<tm1Kplm>/Icosl<tm1Kplm> PMID:12714510
- Il13 (interleukin 13): Il13<tm1Anjm>/Il13<tm1Anjm> PMID:11070175; Il13<tm1Anjm>/Il13<tm1Anjm> PMID:11323701; Il13<tm1.1Anjm>/Il13<tm1.1Anjm> PMID:9768762; 1 more
- Il13ra2 (interleukin 13 receptor, alpha 2): Il13ra2<tm1Gru>/Il13ra2<tm1Gru> PMID:12642602
- Il17b (interleukin 17B): Il17b<Gt(371C12)Cmhd>/Il17b<Gt(371C12)Cmhd> PMID:25888259
- Il1b (interleukin 1 beta): Il1b<tm1Lvp>/Il1b<tm1Lvp> PMID:11265638
- Il1rl1 (interleukin 1 receptor-like 1): Il1rl1<tm1Anjm>/Il1rl1<tm1Anjm> PMID:10727469
- Il20rb (interleukin 20 receptor beta): Il20rb<tm1Uwe>/Il20rb<tm1Uwe> PMID:19124723
- Il21r (interleukin 21 receptor): Il21r<tm1Day>/Il21r<tm1Day> PMID:19075398; Il21r<tm1Day>/Il21r<tm1Day> PMID:16778988
- Il25 (interleukin 25): Il25<tm1.1Cdon>/Il25<tm1.1Cdon> PMID:20154671
- Il2rg (interleukin 2 receptor, gamma chain): Il2rg<tm1Wjl>/Y PMID:7697543
- Il4 (interleukin 4): Il4<tm1Nnt>/Il4<tm1Nnt> PMID:8906833; Il4<tm1Kopf>/Il4<tm1Kopf> PMID:8384701; Il4<tm1.1Wep>/Il4<tm1.1Wep> PMID:11163225; 4 more
- Il4ra (interleukin 4 receptor, alpha): Il4ra<tm1Sz>/Il4ra<tm1Sz> PMID:9380721
- Il6st (interleukin 6 signal transducer): Il6st<tm1Thir>/Il6st<tm1Thir> PMID:10661409
- Klra8 (killer cell lectin-like receptor, subfamily A, member 8): Klra8<Cmv1-r>/Klra8<Cmv1-r> PMID:15784573
- Maf (MAF bZIP transcription factor): Maf<tm1Glm>/Maf<tm1Glm> PMID:10403649
- Map4k3 (mitogen-activated protein kinase kinase kinase kinase 3): Map4k3<Gt(RRO270)Byg>/Map4k3<Gt(RRO270)Byg> PMID:21983831
- Mgat5 (mannoside acetylglucosaminyltransferase 5): Mgat5<tm1Jwd>/Mgat5<tm1Jwd> PMID:15585841
- Mgl2 (macrophage galactose N-acetyl-galactosamine specific lectin 2): Mgl2<tm1.1(HBEGF/EGFP)Aiwsk>/Mgl2<+> PMID:24076051
- Mir155 (microRNA 155): Mir155<tm1Rsky>/Mir155<tm1Rsky> PMID:17463289
- Mir21a (microRNA 21a): Mir21a<tm1.1Mer>/Mir21a<tm1.1Mer> PMID:21849676
- Mirc14: Mirc14<tm1.1Ankr>/Mirc14<tm1.1Ankr> PMID:23589855
- Ms4a4a (membrane-spanning 4-domains, subfamily A, member 4A): Ms4a4a<em1Wwz>/Ms4a4a<em1Wwz> PMID:32589266
- Nfatc1 (nuclear factor of activated T cells, cytoplasmic, calcineurin dependent 1): Nfatc1<tm1Glm>/Nfatc1<tm2Glm> PMID:9462518
- Nfatc2 (nuclear factor of activated T cells, cytoplasmic, calcineurin dependent 2): Nfatc2<tm1Rao>/Nfatc2<tm1Rao> PMID:12150890
- Nfatc2ip (nuclear factor of activated T cells, cytoplasmic, calcineurin dependent 2 interacting protein): Nfatc2ip<tm1.1Glm>/Nfatc2ip<tm1.1Glm> PMID:20133688
- Nfil3 (nuclear factor, interleukin 3, regulated): Nfil3<tm1Pbro>/Nfil3<tm1Pbro> PMID:20080759
- Nfkb1 (nuclear factor of kappa light polypeptide gene enhancer in B cells 1, p105): Nfkb1<tm1Brv>/Nfkb1<tm1Brv> PMID:9529315
- Orai1 (ORAI calcium release-activated calcium modulator 1): Orai1<tm1Rao>/Orai1<tm1Rao> PMID:18591248
- Ppp3ca (protein phosphatase 3, catalytic subunit, alpha isoform): Ppp3ca<tm1Jse>/Ppp3ca<tm1Jse> PMID:8627154
- Prkcq (protein kinase C, theta): Prkcq<tm1Litt>/Prkcq<tm1Litt> PMID:15528385
- Rad50 (RAD50 double strand break repair protein): Rad50<tm1Flv>/Rad50<tm1Flv> PMID:15608641; Rad50<tm3.1Flv>/Rad50<tm3.1Flv> PMID:23569250; Rad50<tm2.1Flv>/Rad50<tm2.1Flv> PMID:23569250
- Rasal3 (RAS protein activator like 3): Rasal3<tm1.1Fuj>/Rasal3<tm1.1Fuj> PMID:25652366
- Rbpj (recombination signal binding protein for immunoglobulin kappa J region): Rbpj<tm1Kyo>/Rbpj<tm1Kyo> PMID:17658279
- Rftn1 (raftlin lipid raft linker 1): Rftn1<tm1Ayos>/Rftn1<tm1Ayos> PMID:19414744
- Rnf128 (ring finger protein 128): Rnf128<tm1Cdon>/Rnf128<tm1Cdon> PMID:20493730
- Rsad2 (radical S-adenosyl methionine domain containing 2): Rsad2<tm1Kchc>/Rsad2<tm1Kchc> PMID:19047684
- Sash3 (SAM and SH3 domain containing 3): Sash3<tm1Hlz>/Sash3<tm1Hlz> PMID:16227612
- Sbsn (suprabasin): Sbsn<em1Ham>/Sbsn<em1Ham> PMID:32884021
- Slamf6 (SLAM family member 6): Slamf6<tm1Dhow>/Slamf6<tm1Dhow> PMID:15879084
- Stat6 (signal transducer and activator of transcription 6): Stat6<tm1Gru>/Stat6<tm1Gru> PMID:12441072; Stat6<tm1Gru>/Stat6<tm1Gru> PMID:8624821; Stat6<tm1Jni>/Stat6<tm1Jni> PMID:15721841
- Tcra-J (T cell receptor alpha, joining region): Tcra-J<tm1Tgi>/Tcra-J<tm1Tgi> PMID:12669034
- Tnfrsf9 (tumor necrosis factor receptor superfamily, member 9): Tnfrsf9<tm1Byk>/Tnfrsf9<tm1Byk> PMID:12023342
- Tnfsf11 (tumor necrosis factor (ligand) superfamily, member 11): Tnfsf11<tm1Pngr>/Tnfsf11<tm1Pngr> PMID:9950424
- Tnfsf14 (tumor necrosis factor (ligand) superfamily, member 14): Tnfsf14<tm1Kpf>/Tnfsf14<tm1Kpf> PMID:12070288
- Tnfsf4 (tumor necrosis factor (ligand) superfamily, member 4): Tnfsf4<tm1Shr>/Tnfsf4<tm1Shr> PMID:10626891
- Vav1 (vav guanine nucleotide exchange factor 1): Vav1<tm2Bbd>/Vav1<tm2Bbd> PMID:11500824
- Vipr2 (vasoactive intestinal peptide receptor 2): Vipr2<tm1Ajh>/Vipr2<tm1Ajh> PMID:11698667
- Vtcn1 (V-set domain containing T cell activation inhibitor 1): Vtcn1<tm1Mak>/Vtcn1<tm1Mak> PMID:16914726

Phenotype: decreased interleukin-4 secretion
reduction in the production or release of a soluble factor produced by activated T-cells that induces the expression of MHC class II genes and FC receptors on B-cells and causes their proliferation and differentiation; it also acts on T-cells, mast cells and several other hematopoietic lineage cells
Identifier: MP:0008700
Synonyms: decreased B cell stimulatory factor-1 secretion; decreased B-cell growth factor-1 secretion; decreased B-cell growth factor-I secretion; decreased B-cell proliferating factor secretion; decreased B-cell stimulating factor-1 secretion; decreased B-cell stimulatory factor 1 secretion
Parent terms: is a abnormal interleukin-4 secretion
